# triplet codon-amino acid adaptor activity

Organism: Saccharomyces cerevisiae S288C
Source: Gene Ontology annotations
Aspect: molecular function
Evidence codes: IDA direct assay; IEA electronic annotation; IMP mutant phenotype; ISM sequence model

The codon binding activity of a tRNA that positions an activated amino acid, mediating its insertion at the correct point in the sequence of a nascent polypeptide chain during protein synthesis.

Genes annotated directly (277):
- YNCD0019C: enables, IEA; ISM PMID:9023104
- YNCN0009W: enables, IEA; ISM PMID:9023104
- YNCM0010W: enables, IEA; ISM PMID:9023104
- YNCK0017W (tRNA-Arg): enables, IEA; ISM PMID:9023104
- YNCL0038W (tRNA-Ile): enables, IEA; ISM PMID:9023104
- YNCJ0019C: enables, IEA; ISM PMID:9023104
- YNCI0004W: enables, IEA; ISM PMID:9023104
- YNCG0041W: enables, IMP PMID:17560369; IEA; ISM PMID:9023104
- YNCJ0008W: enables, IEA; ISM PMID:9023104
- YNCI0010C: enables, IEA; ISM PMID:9023104
- YNCE0016C: enables, IEA; ISM PMID:9023104
- EMT2: enables, IEA; ISM PMID:9023104
- tT(UAG)Q2: enables, IDA PMID:375006; IEA
- YNCM0029C (tRNA-Val): enables, ISM PMID:9023104
- YNCM0023C: enables, ISM PMID:9023104
- YNCD0016C: enables, IEA; ISM PMID:9023104
- YNCG0027W: enables, IEA; ISM PMID:9023104
- YNCM0018C: enables, IEA; ISM PMID:9023104
- SUF4: enables, IEA; ISM PMID:9023104
- YNCJ0023C: enables, IEA; ISM PMID:9023104
- YNCD0009W: enables, IEA; ISM PMID:9023104
- YNCB0017C: enables, IEA; ISM PMID:9023104
- SUP7: enables, IEA; ISM PMID:9023104
- SUF16: enables, IEA; ISM PMID:9023104
- YNCO0029C: enables, IEA; ISM PMID:9023104
- YNCG0020C: enables, IEA; ISM PMID:9023104
- YNCC0014W: enables, IEA; ISM PMID:9023104
- YNCG0036W: enables, IEA; ISM PMID:9023104
- YNCO0021C: enables, ISM PMID:9023104
- YNCM0004C: enables, IEA; ISM PMID:9023104
- YNCD0029C (tRNA-Lys): enables, IMP PMID:17560369; IEA; ISM PMID:9023104
- YNCB0005C: enables, IEA; ISM PMID:9023104
- YNCP0020W: enables, IEA; ISM PMID:9023104
- YNCL0049C: enables, IEA; ISM PMID:9023104
- TGA1: enables, IEA; ISM PMID:9023104
- YNCE0013W (tRNA-His): enables, IEA; ISM PMID:9023104
- YNCF0008C: enables, IEA; ISM PMID:9023104
- YNCO0031W: enables, IEA; ISM PMID:9023104
- YNCL0004C: enables, IEA; ISM PMID:9023104
- YNCO0008W: enables, IEA; ISM PMID:9023104
- YNCF0011C: enables, IEA; ISM PMID:9023104
- YNCB0018W: enables, IEA; ISM PMID:9023104
- YNCL0044W: enables, IEA; ISM PMID:9023104
- YNCG0043C: enables, IEA; ISM PMID:9023104
- YNCG0046W: enables, IEA; ISM PMID:9023104
- YNCK0011C: enables, ISM PMID:9023104
- YNCB0004W: enables, IEA; ISM PMID:9023104
- TRT2: enables, IEA; ISM PMID:9023104
- YNCM0025C: enables, IMP PMID:17560369; IEA; ISM PMID:9023104
- YNCN0006W: enables, IEA; ISM PMID:9023104
- YNCH0004C: enables, IEA; ISM PMID:9023104
- YNCD0003W: enables, IEA; ISM PMID:9023104
- YNCP0019W: enables, IEA; ISM PMID:9023104
- SUF5: enables, IEA; ISM PMID:9023104
- YNCJ0005C: enables, IEA; ISM PMID:9023104
- YNCG0008W: enables, IEA; ISM PMID:9023104
- SUP11: enables, IEA; ISM PMID:9023104
- YNCL0047W: enables, IEA; ISM PMID:9023104
- YNCH0015W (tRNA-Thr): enables, IEA; ISM PMID:9023104
- YNCJ0026W: enables, IEA; ISM PMID:9023104
- YNCN0017W: enables, IEA; ISM PMID:9023104
- SUF17 (tRNA-Gly): enables, IEA; ISM PMID:9023104
- tT(UGU)Q1: enables, IDA PMID:375006; IEA
- YNCB0007W: enables, IEA; ISM PMID:9023104
- YNCG0022W: enables, IEA; ISM PMID:9023104
- YNCO0005W: enables, IEA; ISM PMID:9023104
- YNCD0001W: enables, IEA; ISM PMID:9023104
- YNCJ0002C (tRNA-Glu): enables, IEA; ISM PMID:9023104
- YNCE0029C (tRNA-Ile): enables, IEA; ISM PMID:9023104
- YNCC0010C: enables, IEA; ISM PMID:9023104
- YNCO0013C: enables, IEA; ISM PMID:9023104
- YNCM0007C: enables, IEA; ISM PMID:9023104
- YNCL0007W: enables, IEA; ISM PMID:9023104
- YNCE0023W: enables, ISM PMID:9023104
- YNCD0020W: enables, IEA; ISM PMID:9023104
- YNCO0002W: enables, IEA; ISM PMID:9023104
- IMT2 (tRNA-Met): enables, IEA; ISM PMID:9023104
- YNCP0008C: enables, IEA; ISM PMID:9023104
- YNCO0016W: enables, IEA; ISM PMID:9023104
- SUF7: enables, IEA; ISM PMID:9023104
- YNCK0019W: enables, IEA; ISM PMID:9023104
- YNCF0004C: enables, IEA; ISM PMID:9023104
- YNCG0021W: enables, IEA; ISM PMID:9023104
- YNCH0010C: enables, IEA; ISM PMID:9023104
- YNCB0015W: enables, IEA; ISM PMID:9023104
- YNCI0007C: enables, IMP PMID:17560369; IEA; ISM PMID:9023104
- YNCG0018C: enables, ISM PMID:9023104
- YNCK0007W: enables, IMP PMID:17560369; IEA; ISM PMID:9023104
- YNCE0018W: enables, IEA; ISM PMID:9023104
- YNCL0034W: enables, IEA; ISM PMID:9023104
- YNCC0009C (tRNA-Lys): enables, IMP PMID:17560369; IEA; ISM PMID:9023104
- SUF10: enables, IEA; ISM PMID:9023104
- YNCD0028W: enables, IEA; ISM PMID:9023104
- YNCG0042C: enables, IEA; ISM PMID:9023104
- YNCP0007C: enables, IEA; ISM PMID:9023104
- YNCK0006C: enables, IEA; ISM PMID:9023104
- YNCD0004W: enables, IEA; ISM PMID:9023104
- SUF9: enables, IEA; ISM PMID:9023104
- YNCJ0018W: enables, IMP PMID:17560369; IEA; ISM PMID:9023104
- YNCD0023C: enables, IEA; ISM PMID:9023104
- YNCN0007W: enables, IEA; ISM PMID:9023104
- YNCL0036C (tRNA-Val): enables, ISM PMID:9023104
- YNCJ0013C: enables, IEA; ISM PMID:9023104
- YNCH0005W: enables, IEA; ISM PMID:9023104
- YNCD0014C: enables, IEA; ISM PMID:9023104
- YNCN0003W: enables, IEA; ISM PMID:9023104
- YNCG0032W: enables, IEA; ISM PMID:9023104
- YNCD0011W: enables, IEA; ISM PMID:9023104
- YNCG0033W: enables, IEA; ISM PMID:9023104
- SUF20 (tRNA-Gly): enables, IEA; ISM PMID:9023104
- SUP2: enables, IEA; ISM PMID:9023104
- YNCL0040W: enables, IEA; ISM PMID:9023104
- YNCG0030C: enables, IEA; ISM PMID:9023104
- YNCD0012W (tRNA-Asp): enables, IEA; ISM PMID:9023104
- YNCN0012C: enables, IEA; ISM PMID:9023104
- YNCE0027C: enables, IEA; ISM PMID:9023104
- SUP16 (tRNA-Ser): enables, IEA; ISM PMID:9023104
- YNCG0034W: enables, IEA; ISM PMID:9023104
- SUP61: enables, IEA; ISM PMID:9023104
- YNCF0014C: enables, IMP PMID:17560369; IEA; ISM PMID:9023104
- YNCK0021W (tRNA-Lys): enables, IEA; ISM PMID:9023104
- YNCD0008W: enables, IEA; ISM PMID:9023104
- YNCM0024W: enables, IEA; ISM PMID:9023104
- EMT3: enables, IEA; ISM PMID:9023104
- YNCM0022C: enables, IEA; ISM PMID:9023104
- YNCG0005W: enables, IMP PMID:17560369; IEA; ISM PMID:9023104
- SUP5: enables, IEA; ISM PMID:9023104
- YNCN0010C: enables, IEA; ISM PMID:9023104
- SUF3: enables, IEA; ISM PMID:9023104
- YNCH0006C: enables, IEA; ISM PMID:9023104
- YNCE0014W: enables, IEA; ISM PMID:9023104
- YNCF0005C: enables, IEA; ISM PMID:9023104
- YNCK0008W (tRNA-Ala): enables, IEA; ISM PMID:9023104
- YNCL0001W: enables, IEA; ISM PMID:9023104
- YNCN0008C: enables, IEA; ISM PMID:9023104
- YNCL0050C: enables, IEA; ISM PMID:9023104
- YNCL0051C: enables, IEA; ISM PMID:9023104
- YNCD0015C: enables, IEA; ISM PMID:9023104
- SUF2: enables, IEA; ISM PMID:9023104
- SUP51: enables, IEA; ISM PMID:9023104
- YNCG0011W: enables, IEA; ISM PMID:9023104
- YNCP0016W: enables, IEA; ISM PMID:9023104
- YNCB0011C: enables, IEA; ISM PMID:9023104
- YNCE0025C: enables, IEA; ISM PMID:9023104
- SUF6: enables, IEA; ISM PMID:9023104
- YNCK0018C: enables, IEA; ISM PMID:9023104
- YNCI0009W: enables, IEA; ISM PMID:9023104
- YNCF0009C: enables, IEA; ISM PMID:9023104
- SUP17: enables, IEA; ISM PMID:9023104
- YNCJ0029W: enables, IEA; ISM PMID:9023104
- YNCG0023C: enables, IEA; ISM PMID:9023104
- SUP19 (tRNA-Ser): enables, IEA; ISM PMID:9023104
- EMT1 (tRNA-Met): enables, IEA; ISM PMID:9023104
- YNCE0026W: enables, ISM PMID:9023104
- IMT1: enables, IEA; ISM PMID:9023104
- SUP6: enables, IEA; ISM PMID:9023104
- YNCN0015W: enables, IEA; ISM PMID:9023104
- YNCG0009C: enables, IEA; ISM PMID:9023104
- YNCH0003C: enables, IEA; ISM PMID:9023104
- YNCC0005W: enables, IEA; ISM PMID:9023104
- YNCB0006W: enables, IEA; ISM PMID:9023104
- YNCM0019W (tRNA-Phe): enables, IEA; ISM PMID:9023104
- YNCN0011W: enables, IEA; ISM PMID:9023104
- YNCH0002C: enables, ISM PMID:9023104
- YNCO0018W: enables, IEA; ISM PMID:9023104
- YNCG0038C: enables, IEA; ISM PMID:9023104
- EMT4: enables, IEA; ISM PMID:9023104
- YNCK0010W: enables, IEA; ISM PMID:9023104
- YNCL0032C (tRNA-Leu): enables, IEA; ISM PMID:9023104
- YNCJ0015W (tRNA-Val): enables, ISM PMID:9023104
- YNCJ0006W: enables, IEA; ISM PMID:9023104
- SUP56: enables, IEA; ISM PMID:9023104
- YNCA0006C (tRNA-Ser): enables, IEA; ISM PMID:9023104
- YNCM0027W: enables, IEA; ISM PMID:9023104
- YNCH0001W (tRNA-His): enables, IEA; ISM PMID:9023104
- YNCH0016C: enables, ISM PMID:9023104
- YNCL0009C (tRNA-Gln): enables, IEA; ISM PMID:9023104
- YNCN0020C: enables, IEA; ISM PMID:9023104
- YNCP0022W: enables, IEA; ISM PMID:9023104
- YNCC0001C (tRNA-Glu): enables, IEA; ISM PMID:9023104
- YNCG0004W (tRNA-Lys): enables, IEA; ISM PMID:9023104
- YNCD0021C: enables, IEA; ISM PMID:9023104
- YNCL0008W: enables, IEA; ISM PMID:9023104
- YNCP0001C: enables, IEA; ISM PMID:9023104
- YNCL0037W: enables, IEA; ISM PMID:9023104
- YNCG0017W: enables, IEA; ISM PMID:9023104
- YNCM0020W: enables, IEA; ISM PMID:9023104
- YNCK0012C: enables, IEA; ISM PMID:9023104
- YNCC0008W: enables, IEA; ISM PMID:9023104
- CDC65: enables, IEA; ISM PMID:9023104
- YNCD0024C: enables, IEA; ISM PMID:9023104
- YNCK0016W: enables, IEA; ISM PMID:9023104
- YNCG0028W (tRNA-Leu): enables, IEA; ISM PMID:9023104
- YNCD0007C: enables, IEA; ISM PMID:9023104
- YNCD0022C (tRNA-Val): enables, ISM PMID:9023104
- YNCD0005C: enables, IEA; ISM PMID:9023104
- YNCB0002W: enables, IEA; ISM PMID:9023104
- YNCP0017C: enables, IEA; ISM PMID:9023104
- YNCI0011W: enables, IEA; ISM PMID:9023104
- YNCP0023W (tRNA-Gly): enables, IEA; ISM PMID:9023104
- YNCJ0012W: enables, IEA; ISM PMID:9023104
- YNCG0031W: enables, IEA; ISM PMID:9023104
- YNCE0012W: enables, IEA; ISM PMID:9023104
- YNCJ0001C: enables, IEA; ISM PMID:9023104
- YNCM0009C: enables, IEA; ISM PMID:9023104
- YNCP0009W: enables, IEA; ISM PMID:9023104
- YNCD0026W (tRNA-Lys): enables, IMP PMID:17560369; IEA; ISM PMID:9023104
- YNCJ0011W: enables, IEA; ISM PMID:9023104
- YNCG0002C: enables, ISM PMID:9023104
- YNCG0025C: enables, IEA; ISM PMID:9023104
- YNCL0002C: enables, IEA; ISM PMID:9023104
- YNCL0035C: enables, IEA; ISM PMID:9023104
- YNCM0035C: enables, IEA; ISM PMID:9023104
- YNCM0033C: enables, IEA; ISM PMID:9023104
- YNCG0029C: enables, IEA; ISM PMID:9023104
- YNCE0010W: enables, IEA; ISM PMID:9023104
- YNCP0024C: enables, IEA; ISM PMID:9023104
- SUP3: enables, IEA; ISM PMID:9023104
- YNCB0013W: enables, IEA; ISM PMID:9023104
- YNCD0017W: enables, IEA; ISM PMID:9023104
- YNCP0004C (tRNA-Glu): enables, IEA; ISM PMID:9023104
- HSX1: enables, IEA; ISM PMID:9023104
- YNCO0004C: enables, IEA; ISM PMID:9023104
- EMT5: enables, IEA; ISM PMID:9023104
- YNCG0007C: enables, IMP PMID:17560369; IEA; ISM PMID:9023104
- YNCB0016W: enables, IEA; ISM PMID:9023104
- YNCE0022C: enables, IMP PMID:17560369; IEA; ISM PMID:9023104
- SUF8: enables, IEA; ISM PMID:9023104
- YNCK0003W: enables, IEA; ISM PMID:9023104
- YNCH0009C: enables, IEA; ISM PMID:9023104
- YNCE0008C: enables, IEA; ISM PMID:9023104
- YNCP0010W: enables, IMP PMID:17560369; IEA; ISM PMID:9023104
- YNCE0028C: enables, IEA; ISM PMID:9023104
- SUF1 (tRNA-Gly): enables, IEA; ISM PMID:9023104
- SUF23: enables, IEA; ISM PMID:9023104
- YNCG0003C: enables, IEA; ISM PMID:9023104
- YNCJ0017C: enables, IEA; ISM PMID:9023104
- YNCL0033C: enables, IEA; ISM PMID:9023104
- YNCD0013C: enables, IEA; ISM PMID:9023104
- YNCG0037W: enables, ISM PMID:9023104
- YNCG0040C: enables, IEA; ISM PMID:9023104
- YNCO0019W: enables, IEA; ISM PMID:9023104
- YNCE0004C: enables, IEA; ISM PMID:9023104
- YNCI0003C: enables, IEA; ISM PMID:9023104
- SUP8: enables, IEA; ISM PMID:9023104
- YNCE0009C: enables, IMP PMID:17560369; IEA; ISM PMID:9023104
- YNCL0039W: enables, IEA; ISM PMID:9023104
- SUP53: enables, IEA; ISM PMID:9023104
- YNCB0001W: enables, IEA; ISM PMID:9023104
- YNCK0014W: enables, ISM PMID:9023104
- IMT4: enables, IEA; ISM PMID:9023104
- YNCI0008C: enables, IEA; ISM PMID:9023104
- YNCD0031C (tRNA-Leu): enables, IEA; ISM PMID:9023104
- YNCE0021C: enables, IEA; ISM PMID:9023104
- IMT3: enables, IEA; ISM PMID:9023104
- YNCI0002W: enables, IEA; ISM PMID:9023104
- YNCB0012W: enables, IEA; ISM PMID:9023104
- SUF11: enables, IEA; ISM PMID:9023104
- SUP54: enables, IEA; ISM PMID:9023104
- TRR4: enables, IEA; ISM PMID:9023104
- YNCI0005W: enables, IEA; ISM PMID:9023104
- YNCN0004W: enables, IEA; ISM PMID:9023104
- YNCG0039W: enables, IEA; ISM PMID:9023104
- SUP4: enables, IEA; ISM PMID:9023104
- YNCO0012C: enables, IEA; ISM PMID:9023104
- YNCK0005C: enables, IEA; ISM PMID:9023104
- YNCO0011W (tRNA-Pro): enables, IEA; ISM PMID:9023104
- SOE1 (tRNA-Glu): enables, IEA; ISM PMID:9023104
- YNCP0018C: enables, IEA; ISM PMID:9023104
- YNCM0021C: enables, ISM PMID:9023104
- YNCK0004W: enables, IEA; ISM PMID:9023104
- YNCE0005W (tRNA-Ser): enables, IEA; ISM PMID:9023104
- YNCD0006W: enables, IEA; ISM PMID:9023104
- TRN1: enables, IEA; ISM PMID:9023104
- YNCP0011C: enables, IEA; ISM PMID:9023104
- YNCG0016C: enables, IEA; ISM PMID:9023104
- YNCJ0014C: enables, IEA; ISM PMID:9023104

Genes annotated directly: enables, IEA (21):
- tD(GUC)Q (tRNA-Asp)
- tC(GCA)Q (tRNA-Cys)
- tA(UGC)Q (tRNA-Ala)
- tS(GCU)Q1 (tRNA-Ser)
- tE(UUC)Q (tRNA-Glu)
- tV(UAC)Q (tRNA-Val)
- tQ(UUG)Q (tRNA-Gln)
- tL(UAA)Q (tRNA-Leu)
- tG(UCC)Q (tRNA-Gly)
- tK(UUU)Q (tRNA-Lys)
- tR(ACG)Q2 (tRNA-Arg)
- tY(GUA)Q (tRNA-Tyr)
- tH(GUG)Q (tRNA-His)
- tM(CAU)Q1 (tRNA-Met)
- tN(GUU)Q (tRNA-Asn)
- tW(UCA)Q (tRNA-Trp)
- tF(GAA)Q (tRNA-Phe)
- tR(UCU)Q1 (tRNA-Arg)
- tI(GAU)Q (tRNA-Ile)
- tS(UGA)Q2 (tRNA-Ser)
- tM(CAU)Q2 (tRNA-Met)

Identifier: GO:0030533
Parent terms: is a mRNA binding; is a molecular adaptor activity
